Curated Gene Ontology annotations of one organism
Evidence codes: EXP inferred from experiment; IDA direct assay

extracellular region (cellular component, GO:0005576)
- C0HKZ1 (Conotoxin ar3g): located in, IDA PMID:26100663
- C0HKY6 (Conotoxin ar3b): located in, IDA PMID:26100663
- C0HKY2 (Conotoxin ar5a): located in, IDA PMID:26100663
- C0HKY9 (Conotoxin ar3e): located in, IDA PMID:26100663
- C0HKZ0 (Conotoxin ar3f): located in, IDA PMID:26100663
- P0CI22 (Chi-conotoxin-like Ar1248): located in, EXP PMID:20843009
- P0DPQ0 (Contryphan-Ar3): located in, EXP PMID:28152596
- C0HKZ3 (Conotoxin ar3i): located in, IDA PMID:26100663
- C0HKY4 (Conotoxin ar5c): located in, IDA PMID:26100663
- C0HKY7 (Conotoxin ar3c): located in, IDA PMID:26100663
- C0HKY8 (Conotoxin ar3d): located in, IDA PMID:26100663
- P0CI23 (Chi-conotoxin-like Ar1311): located in, EXP PMID:20843009
- C0HKY5 (Conotoxin ar5d): located in, IDA PMID:26100663
- A0A1P8NVR5 (Contryphan-Ar2): located in, EXP PMID:28152596
- C0HKY3 (Conotoxin ar5b): located in, IDA PMID:26100663
- P0CI24 (Conotoxin Ar1446): located in, EXP PMID:20843009
- P0DPQ1 (Contryphan-Ar4): located in, EXP PMID:28152596

Organism: Conus araneosus
